Organism: Homo sapiens
Source: Harmonizome dataset GeneSigDB Published Gene Signatures
Set type: PubMedID
Association: gene-PubMedID associations by PubMedID of publication reporting gene signature
Measurement: association by data aggregation

Genes (19):
TMEM243 CCNB2 NUSAP1 PRC1 ANLN SIAH1 APLP2 SH3BGRL2 ORMDL3 ASPM PTPRN2 PDK2 DIAPH3 SDK2 PLPP3 BIRC5 UBE2C CENPA RRM2

Gene set: 17873908-Table3
Study: PMID:17873908
Link: http://genesigdb.org/genesigdb/signaturedetail.jsp?signatureId=17873908-Table3
